Cutaneous plaque
Homo sapiens, DisGeNET, all sources

UMLS: C0241148
Class: Finding

Score 0.1 to 0.3 (19):
ABCC6, CD28, CTLA4, KDSR, HLA-DRB1, IL7, KRT6A, KRT6B, KRT16, KRT17, KRT83, LORICRIN, TNFRSF1B, CIB1, GLMN, TMC6, TRPM4, BTNL2, TMC8
